microRNA set: positive regulation of extrinsic apoptotic signaling pathway via death domain receptors
Species: Homo sapiens
Database: miEAA, miRPathDB GO Biological process mature

microRNAs (19):
hsa-miR-301a-5p, hsa-miR-182-5p, hsa-miR-429, hsa-let-7a-5p, hsa-miR-17-5p, hsa-miR-22-3p, hsa-miR-624-3p, hsa-miR-181b-5p, hsa-miR-17-3p, hsa-miR-200c-3p, hsa-miR-19b-3p, hsa-miR-494-3p, hsa-miR-518c-3p, hsa-miR-19a-3p, hsa-miR-146a-5p, hsa-miR-200a-5p, hsa-miR-202-3p, hsa-miR-146b-5p, hsa-miR-106a-5p
